Transcription factor: Ar (androgen receptor) (part 1 of 4)
Species: Mus musculus
Database: UniBind robust binding sites
Method: ChIP-seq peaks with a well-placed motif match, within 1000 bases of a transcription start site; from most of the collection's experiments

Genes with a site, most supported first (9119):
Gm37101, Gm16364, Per1, 9230116L04Rik, ENSMUSG00000113737, A230028O05Rik, Gm38080, Gm27252, ENSMUSG00000089396, Ergic1, Ndfip1, Gm11827, Map3k6, Slc10a6, ENSMUSG00000108371, Gm44127, ENSMUSG00000108807, Fam117b, ENSMUSG00000111368, Ifi35, Abcb5, Ggnbp1, Osbpl1a, 2410080I02Rik, Cdc37l1,
1700060C20Rik, Rbm47, Mir7237, A830008E24Rik, Ank3, Gm12153, Smarcd2, Dapk1, Gm807, Dcstamp, Ripk4, Plin4, Arhgef37, 4930524O05Rik, Lcn2, Zmynd8, Galnt11, 2210408F21Rik, ENSMUSG00000098674, Pgap2, Mir7240, Ip6k2, ENSMUSG00000102650, ENSMUSG00000100457, Abl2,
Tbc1d9b, Prr15l, Pnmt, Gm37291, Gm35041, Zfp410, Gm47484, ENSMUSG00000089131, Gm18945, Med30, Gm15958, Insl6, Gm37975, Tiparp, 4931440P22Rik, Ciart, Pde4b, Gm42599, Gm15747, Gm42907, Ica1, Atp6v0a4, Klf15, Scnn1a, Gm44632,
Ankle1, Mt1, Mir100hg, ENSMUSG00000111462, 4933439K11Rik, Sgk1, Gm34574, Doc2b, Cyb561, Gm11693, Sptssa, Nfkbia, Arhgef3, Rrm2b, ENSMUSG00000115249, Pmm1, Tns2, Zfp740, Mrtfb, Dnase1l2, Nrtn, Fgf1, Ovol1, ENSMUSG00000117861, Got1,
Cobll1, ENSMUSG00000086813, A930018P22Rik, Gm22247, Fyb2, Ttc39aos1, Rbks, Babam2, Sult1a1, Gm15889, Crispld2, Smco4, 2010007H06Rik, Pou2af3, Xkr9, Jmjd1c, Gm48882, Septin9, ENSMUSG00000057913, Lgi3, Ywhaz, Hdac7, Gpd1, Slc7a4, Eva1c,
Tiam2, Fpgs, Eppin, Gm5148, Gm37131, Trim2, Amy1, Cited4, Smim1, Nadk, Castor2, Gm15627, Gm16556, Gm44967, Gm45092, Gpt2, Dhodh, Znrf1, Gm32171, Mir6349, Gm5532, Gm15647, Nfyb, Gm16235, ENSMUSG00000113587,
Scin, ENSMUSG00000064663, 1700031P21Rik, Tm9sf2, ENSMUSG00000085615, Eef1d, Gm49490, Tomm22, 8430426J06Rik, Pkdrej, ENSMUSG00000116190, Mapk1, Zfp13, Pkmyt1, Itpr3, Sik1, Gm11096, Add3, Slc28a2b, ENSMUSG00000087585, Gm17180, Gm19439, Zbtb7b, 6330410L21Rik, Gm11871,
1700042G15Rik, Rnf183, Acot11, Cd52, Tmem52, 4931431C16Rik, Shroom3, Myo1h, Serpine1, Sun1, Gm43625, Gm37728, ENSMUSG00000101655, Tead4, Pik3c2g, B3gnt8, Cyp2t4, Fzd4, Gm44778, Gm20797, Eif4ebp1, ENSMUSG00000098109, Gm31816, Bbs4, Gm23034,
Lars2, Ca5b, Tmcc2, Gm25612, Gm37800, A330023F24Rik, Gm37027, ENSMUSG00000037535, Gm47867, ENSMUSG00000090708, Pdxk, Psme4, Gaa, Faap100, Gm47188, ENSMUSG00000088189, Pdlim2, Slc38a4, Rapgef3, Gm49483, Tmt1a, Pdxdc1, 4632428C04Rik, Gm30695, ENSMUSG00000101133,
ENSMUSG00000099735, Mpc1, Clcn7, Gm30571, Rab5a, Gm49970, Prob1, Gm50143, Gm50413, ENSMUSG00000089410, Clic3, Dpp4, Gm29137, Gm30173, Txnip, Pla2g12a, ENSMUSG00000094959, ENSMUSG00000095871, Mir5123, Gm12402, Gm23382, Ubxn10, Sh3bp2, Scfd2, Gm15710,
Gm43413, Ankrd61, Tmem140, ENSMUSG00000107543, Nod1, Eva1a, ENSMUSG00000094026, Egln2, Zfp788, Gm44734, Isg20, Tmc5, Htra1, Tcim, Prdm10, Slc37a4, Tmod3, Acy1, ENSMUSG00000087340, Gm26368, ENSMUSG00000101610, ENSMUSG00000100319, Ugt1a2, Rab17, Gm26616,
ENSMUSG00000099208, Gm47770, Gm33056, Stx7, Gm47392, Ddit4, 1110002J07Rik, Gm26576, 4930543I11Rik, Gm12082, Rapgef6, Serpinf2, Wdr81, Cltc, B4galnt2, 4932435O22Rik, Sphk1, Cyth1, Gm17541, Gm48227, Gm18726, 5830428M24Rik, Sptb, Gm49703, Gm47980,
Gm17111, 4930529N20Rik, ENSMUSG00000114828, ENSMUSG00000113399, Unc5a, Ell2, Fam107a, Gm49303, Or6s1, Ly6f, Gm3454, ENSMUSG00000102028, Smdt1, Wnt7b, Gm49539, Cd47, Btg3, ENSMUSG00000098983, Setd4, Rpl3l, Mcrip2, ENSMUSG00000066170, ENSMUSG00000097714, Arhgap28, Strn,
ENSMUSG00000071036, Gm10556, Svil, Usp14, Slc35a4, Apbb3, Pax8, Phyhd1, Usp20, Defb20, Gm20412, Gm14321, Mrgbp, E2f5, Pear1, Or11i1, Lrit3, Ubxn2b, Gm11935, Gm12610, Mir698, Pafah2, Mir7024, Klf3, ENSMUSG00000107272,
Anapc7, ENSMUSG00000072573, Get4, Gm43800, Adck2, Pex11a, Wdr93, Hsd3b7, Gm45299, Gm19094, Gm45651, Pde4c, Mir7069, Tirap, Bcl9l, Mir7087, Gm37314, ENSMUSG00000065068, Mecp2, Phf8, Gm37909, ENSMUSG00000088973, Gpbar1, A630095N17Rik, ENSMUSG00000104360,
ENSMUSG00000085361, Gm25336, Lhx4, Fmo6, ENSMUSG00000104202, Gm48148, Polr3b, ENSMUSG00000097309, Slc25a3, Gm48657, Gm48903, Helb, Tmed4, ENSMUSG00000049427, ENSMUSG00000086933, Lypd8, Gm12258, Mir6338, Slc13a2, Gm52963, Rprml, Rgs9, Myo15b, Smim5, Sphkos,
Gm47391, ENSMUSG00000103287, Gm25913, Gm2649, ENSMUSG00000113898, Rab15, Foxn3, Ppp1r13b, Eci2, Nxnl2, Gm47583, Erbin, Gm47797, Tmem260, Gm26440, Gm20430, Adam7, Dock9, Lifr, Mir7212, Klf10, Nfam1, Gm9968, Gm49585, ENSMUSG00000095796,
Nxpe3, Urb1, ENSMUSG00000085705, Cyp4f15, Epb41l4aos, Gm23639, Hsd17b4, Nedd4l, Lcn12, Lcn6, Gm13537, ENSMUSG00000109667, Dgkz, Gm13869, Slc28a2, Ncaph, Ism1, ENSMUSG00000085071, Srxn1, Lbp, Tbl1xr1, Gm2979, Skil, ENSMUSG00000106000, ENSMUSG00000102808,
Gask1b, ENSMUSG00000102191, ENSMUSG00000105944, Tmem167b, Mir31, Junos, Gm12795, Lao1, ENSMUSG00000083109, Slc30a2, ENSMUSG00000081136, Mir6399, Camk2n1, Prom1, ENSMUSG00000072962, Tbc1d1, Uchl1, Uchl1os, Nipal1, 2900026A02Rik, ENSMUSG00000081282, Gtf2ird2, Slc7a1, Mios, ENSMUSG00000086922,
Snx10, ENSMUSG00000086946, Ghrhr, Spmip9, Tex261, Gm15737, ENSMUSG00000107558, Timp4, Gm17089, Dera, Etnk1, Folh1, Gm45185, Or55b3, Sbf2, Plekha7, Ifitm2, Gm45717, ENSMUSG00000103394, 2310008N11Rik, Gm45625, Rnaseh2a, Nlrc5, Gm45711, Cmtm1,
Ccsap, Gm48646, Gm47931, ENSMUSG00000110997, Mindy2, Gm10642, Lrrc1, ENSMUSG00000099094, Col6a6, Gpr82, Tspyl2, Slc9a2, Gm37779, Camsap2, Gm19136, Teddm1b, Dnm3, Lyplal1, Gm37272, Cited2, Frk, Gm25613, Adamts14, Txnrd1, Gm19989,
Cradd, Gm48427, ENSMUSG00000093762, Dgka, ENSMUSG00000085772, Leap2, Faxdc2, Gm24887, Ankrd40, Mir7116, Rpl27, Gm11736, Gm25364, Snord1a, Snord1b, ENSMUSG00000086929, Hmga1b, Ifrd1, Gm7008, Mir1938, Gm47431, Gm48585, Serpina16, Gm48444, Gm10790,
Pde4d, Itga2, Tcstv2a, Prkcd, Gm36146, Rps2-ps5, Sorbs3, 1700108F19Rik, Golph3, Retreg1, Gm16137, ENSMUSG00000115576, Zfat, Apol6, Gm24056, Siral2, Gm35853, ENSMUSG00000097896, Msrb1, Rab11fip3, Gm26885, Pknox1, Adamts10, Ubr2, Kcng3,
ENSMUSG00000117611, Dpf2, Gm42067, Gm26046, Pprc1, Abo, F730016J06Rik, ENSMUSG00000088825, Btbd18, Cat, ENSMUSG00000074981, Spred1, Gm14027, Kat14, Pet117, Ywhab, Wfdc6b, Wfdc8, Wfdc11, Gm11468, Uckl1, Chmp4c, ENSMUSG00000105359, ENSMUSG00000102715, Gm15417,
S100a3, Ca14, Chd1l, Arln, 4933405D12Rik, Gm23196, 4930503B20Rik, Baat, Dock7, Rnf11, Mast2, Gm45579, Wasf2, Clic4, Mxra8, Steap4, ENSMUSG00000105068, Slc5a6, Atraid, ENSMUSG00000097640, ENSMUSG00000106205, Gm43793, Anxa3, Arpc3, Atp2a2,
Pitpnm2os2, Pitpnm2os1, Mafk, 2900089D17Rik, Dync1i1, ENSMUSG00000104326, ENSMUSG00000108017, ENSMUSG00000108185, Pde6h, Itpr2, Bsph2, Cyp2b10, ENSMUSG00000101901, Svip, E230029C05Rik, Gm44860, Igsf6, Cln3, Apobr, Gm4275, Or13a19, Mir210, Muc2, Gm45607, Ndufa13,
Yjefn3, ENSMUSG00000110569, Usp38, Il15, Dnajb1, Gm45643, Gm45804, 4930513N10Rik, Gm10280, Gm45776, Gm19212, Nectin1, ENSMUSG00000088028, Gm47596, B930092H01Rik, Gm27220, Mapk6, 4933433G15Rik, Tmod2, Ppp2r3a, Trank1, Pls3, Gm8420, Aox1, Asic4,
Ngef, Neu2, Septin2, Hdlbp, Sept2, Gm37084, Gm37677, Ppp1r12b, Gm26568, Fmo1, Gm16587, ENSMUSG00000093132, Gm8197, Gm47693, Slc60a2a, Cd164, Tektip1, Washc4, Gm37852, Rxylt1, Apof, Gm47540, ENSMUSG00000118486, ENSMUSG00000077524, Gm11982,
Spred2, Gm12243, Rangrf, Gm23219, Gm11513, Nfe2l1, Krt10, Gm11940, Klhl10, Nt5c3b, ENSMUSG00000099193, Stat3, Limd2, ENSMUSG00000075480, Dus1l, Foxk2, Gm48076, Psma6, Plek2, Vsx2, Pgf, Esyt2, Gm48079, ENSMUSG00000114554, ENSMUSG00000114414,
Gm15325, ENSMUSG00000084541, Ndst2, Gm26660, Gm41148, Rnase9, Gm16617, Gm16573, Mir6541, Ptk2b, ENSMUSG00000097927, Tdrd3, Ptger4, Gm49439, Deptor, ENSMUSG00000093387, ENSMUSG00000115332, Gm36738, Maff, Naga, Cers5, Bdh1, Gm15743, Slc15a2, ENSMUSG00000116919,
Gm49780, Zfp948, Mir5125, ENSMUSG00000117050, Gm36199, ENSMUSG00000093323, Pdxk-ps, Cyp4f13, Gnmt, Ticam1, Dus3l, Txndc2, Capn13, Mta3, Spink10, 1810055G02Rik, Gm36608, Zfp91, Lpxn, Gm44505, Gm25611, ENSMUSG00000117990, Xpnpep1, Ablim1, Pdss1,
ENSMUSG00000069136, Ptgds, Gm25541, Gm13421, Nron, Wdr38, ENSMUSG00000085755, Cytip, Pkp4, Baz2b, ENSMUSG00000086546, Hipk3, Eif2ak4, Gchfr, Pla2g4b, Slx4ip, Defb45, Phf20, ENSMUSG00000085274, Atp9a, Mynn, Anxa5, 1810062G17Rik, Mir7009, ENSMUSG00000103502,
ENSMUSG00000087902, Rps3a1, Gm37933, Gm37584, ENSMUSG00000104333, ENSMUSG00000105654, Gm24046, ENSMUSG00000105245, Gm29560, F3, Gm43823, Gm43009, Ostc, ENSMUSG00000106130, Gm33758, Cnr1, Dnai1, Atosb, Pax5, Acnat2, Nipsnap3a, Orm1, Gm11413, Fggy, Podn,
Ccdc30, Foxj3, Frg2f1, Plekhg5, Mir200b, ENSMUSG00000086769, Cdk5, 1700022A21Rik, Tbc1d14, Gm43183, Gm31363, Gm42734, Ephx4, Gm42902, Pde6b, Gm43365, Gm42489, Gm42797, Alkbh2, Mlec, Tmem120b, Ncor2, Asl, Gm43018, ENSMUSG00000106913,
Lrch4, Gm15408, Akr1b10, Inmt, Nup210, Csgalnact2, Atf7ip, Gm44140, Gm22792, Zfp524, Gm44973, Gm17199, ENSMUSG00000099536, Syt3, Rras, ENSMUSG00000109624, Nsmce3, Gm44811, Gm44686, Gm45059, Aen, Gm44815, Abhd2, ENSMUSG00000108387, Sema4b,
Gm45220, Fam168a, Anapc15, Slc68a2, Cdr2, ENSMUSG00000108382, Mrpl23, ENSMUSG00000073778, Lig4, ENSMUSG00000098322, AY761185, Defb2, Defb10, 7420700N18Rik, Dctn6, Ppp1r3b, Zfp866, Gm20422, Tssk6, Ces1d, Kifc3, Cklf, Gm24629, Ilf3, Bbs9,
ENSMUSG00000088605, BC049987, Dmxl2, Tle3, ENSMUSG00000074256, Parp16, ENSMUSG00000109032, Gm37563, Gm38150, Uba7, Spink8, Setd2, ENSMUSG00000104879, Ikbkg, Chmp1b2, Tent5d, ENSMUSG00000081869, ENSMUSG00000103067, ENSMUSG00000086195, Gm29570, Gm28095, Tfap2b, Lipt1, Mrpl30, Gm6621,
Mars2, Gm4208, Ikzf2, Cryba2, Col4a4, Col4a3, ENSMUSG00000099848, 1700067G17Rik, Gm29099, Capn10, Zcchc2, Tmem177, Ccnt2, 2900009J06Rik, Il24, Uchl5, Ro60, Gm29170, Ivns1abp, ENSMUSG00000100954, Dhx9, Gm37184, Gm37073, Chml, Opn3,
Vmn1r1, Gm37069, Gm37849, Gm37929, Atf3, Gm37432, Ptprk, Gm47485, Cep85l, Lims1, Tspan15, Srgn, ENSMUSG00000088674, Snrpd3, Gucd1, Ggt5, ENSMUSG00000112433, Mbd3, Atp8b3, Fzr1, Gm37631, Gm23105, Lrig3, Gm9111, Cdk4,
Lrp1, Mip, Gm11032, Ppp3r1, Fam161a, Vdac1, Hspa4, Irf1, Arf1, Shmt1, Tlcd1, Abcc3, Osbpl7, Gm11574, Mrpl45, Odad4, ENSMUSG00000085360, Gm11649, ENSMUSG00000086902, Mafg, Dcxr, Csnk1d, Narf, Adam17, Gm49586,
Nampt, Atxn7l1, Gm22973, Plekhh1, ENSMUSG00000088158, Mir1843a, Scarna3b, Gm26571, Dnal1, Mideas, Isca2, Npc2, Ltbp2, Wars1, Wdr25, Gm19195, Calml3, Gm47451, B3galnt2, ENSMUSG00000087220, Prpf4b, ENSMUSG00000113170, Gm48629, 1700011B04Rik, Gm47734,
ENSMUSG00000114732, 9530014B07Rik, Grk6, Spock1, Gm17108, Rasgrf2, Fcho2, Pik3r1, Gm54655, Gm47851, AI197445, Il31ra, Gm48026, Ube2e2, 9230112D13Rik, Gm49310, Naa30, Ebpl, Gm19098, ENSMUSG00000115366, 4930432J09Rik, Ghr, Fbxo4, Dap, Vps13b,
Gm49097, Rnf139, Gm49356, Trappc9, Ccdc166, Plec, Mb, Gm16575, Apobec3, Pacsin2, Upk3a, Ppara, Mir7118, ENSMUSG00000092978, Krt8, Gm49480, Snx29, Nde1, Marf1, Gm9974, Tmem41a, Ahsg, E330011O21Rik, Gabpa, Atp5pf,
ENSMUSG00000055972, ENSMUSG00000116582, Cfap298, ENSMUSG00000116607, ENSMUSG00000097139, Dop1b, Gm37402, D630044L22Rik, Fkbp5, Cdkn1a, Gm50046, Adgrf5, Slc29a1, Cimip3, Satb1, Ndufv2, Mir1195, Lpin2, Wdr43, ENSMUSG00000117637, Gm34804, Zfp35, Epb41l4a, Ctnna1, Dele1,
1700086O06Rik, Arhgap26, Gm15334, Ppp2r2b, Tnfaip8, Cep120, Pmaip1, ENSMUSG00000117767, Epg5, Psat1, Gm50300, Brd10, Gm50373, Nt5c2, 4833407H14Rik, Gm50411, Gm37525, Frmd4a, Upf2, Usp6nl, Atp5f1c, Kin, Sfmbt2, Pfkfb3, Etl4,
Hnmt, Psd4, Notch1, Ptpa, Rabepk, ENSMUSG00000087187, Arpc5l, Mmadhc, Gm13483, Rprm, Acvr1c, Ccdc148, Stk39, Myo3b, Dync1i2, Fkbp7, Sestd1, Itgav, Clp1, Serping1, Arhgap1, Them7, Rad51, Sppl2a, Prnp,
Prn, Fkbp1a, ENSMUSG00000087433, Defb21, Acss2, 6430550D23Rik, Src, Oser1, ENSMUSG00000099632, Serinc3, 0610039K10Rik, Wfdc6a, Arfgap1, ENSMUSG00000092891, ENSMUSG00000105297, P2ry1, A330015K06Rik, Gm5847, Glt28d2, Gm37240, ENSMUSG00000106508, Sh3d19, Lrrc71, Il6ra, Gm42809,
Cdc42se1, Mllt11, Cd160, Lrig2, St7l, Dennd2d, Dpyd, Gm43607, Prss12, ENSMUSG00000105784, Gm43072, Manba, Gm5281, Gm567, Gm38006, Adgrl2, Rabggtb, ENSMUSG00000064731, ENSMUSG00000065463, Gm24494, ENSMUSG00000083025, Nfx1, Ccdc107, Rmrp, ENSMUSG00000085876,
Stx17, Rgs3, Haus6, I0C0044D17Rik, Leprot, Ndc1, Scp2, ENSMUSG00000086153, Bsdc1, Zcchc17, Snrnp40, Rcc1, Fgr, Nipal3, Capzb, ENSMUSG00000083404, Dnajc16, Gm13062, ENSMUSG00000085097, Camta1, Nphp4, Mxra8os, Ttll10, Gm13648, Abhd1,
ENSMUSG00000107211, ENSMUSG00000107030, ENSMUSG00000104851, Gm43721, 9130230L23Rik, ENSMUSG00000082420, Lnx1, Srd5a3, Hopx, Rest, Gm43638, Sult1e1, Plac8, Mtf2, Golga3, ENSMUSG00000086247, Lrcol1, Tbx3os1, Vps33a, Pitpnm2, Gm43756, Rabgef1, Agfg2, Gpr146, ENSMUSG00000107317,
ENSMUSG00000106764, N4bp2l2, Smkr-ps, Zyx, Gm44284, Fam221a, Fkbp14, Ggct, Mindy4, Mad2l1, Gadd45a, E230016M11Rik, Serbp1, ENSMUSG00000105248, Rtkn, Tprkb, 1600020E01Rik, Anxa4, Rab43, Hdac11, Tmf1, Gm25852, ENSMUSG00000108076, Depp1, Slc6a12,
ENSMUSG00000098728, 2310001H17Rik, Gm47861, Gm44243, Gprc5a, 5330439B14Rik, Kmt5c, Gm24537, Hif3a, Lipe, ENSMUSG00000108503, Kmt2b, Mir3569, Tmem147, Tmem147os, Gramd1a, Gm30684, Tsg101, B130024G19Rik, Chaserr, Picalm, Tmem126b, ENSMUSG00000093388, Arfip2, ENSMUSG00000089847,
Ppfibp2, Eef2k, Nsmce1, ENSMUSG00000082922, Trim72, ENSMUSG00000087530, Gm45121, Insr, Abhd13, ENSMUSG00000109432, ENSMUSG00000085573, Defb51, Gpat4, ENSMUSG00000103925, Mak16, Gm35520, Sorbs2, Elmod2, Brme1, Cc2d1a, Ces1f, Adgrg1, Gm31036, Ap1g1, St3gal2,
ENSMUSG00000076382, Mir7687, Spata2l, 4732419C18Rik, Gm45866, Disc1, Pard3, Amotl1, Izumo1r, Fbxl12, Gm10701, ENSMUSG00000111771, Pate2, Gramd1b, Cep164, Cspg4, Cimap1c, Thsd4, Dennd4a, Cgnl1, Htr1b, Elovl4, Plscr2, ENSMUSG00000101376, A4gnt,
Gm37750, Itga9, Plcd1, Mobp, Vipr1, Lyzl4, Rgn, ENSMUSG00000082393, Mir322, Mir351, Mir503, Irak1, Mir718, Mir5132, Mir361, Cldn34c4, ENSMUSG00000098201, ENSMUSG00000101644, ENSMUSG00000100910, ENSMUSG00000102093, Rab23, Bag2, Vwa3b, ENSMUSG00000085391, Tbc1d8,
Mob4, Kctd18, Casp8, Abi2, Gm38012, Gm24942, Gm29358, Mir375, Cfap65, Dnpep, Gm37738, A630001G21Rik, Cops7b, Gm37485, Gm38277, Hdac4, Gm7160, Phlpp1, Gm20753, Clasp1, Ptpn4, ENSMUSG00000086706, Pigr, Eif2d, ENSMUSG00000099959,
Rabif, Igfn1, Arpc5, Rgl1, Ncf2, Glul, Teddm2, Mir8114, Gm29291, ENSMUSG00000102837, Gm28693, 2810442N19Rik, Fmo2, Gm24940, Gm29500, Nuf2, ENSMUSG00000103983, Pigm, Gm36536, Tfb2m, Cnst, Psen2, Itpkb, ENSMUSG00000055676, ENSMUSG00000102276,
Gm37258, Capn8, 5033404E19Rik, Fbxo30, ENSMUSG00000097007, Ect2l, 9230106D20Rik, Map3k5, Vnn1, Tpd52l1, Gm7909, Gm8055, ENSMUSG00000111576, Gm47722, Anapc16, Ascc1, Rhobtb1, A930033H14Rik, Bcr, Slx9, Agpat3, Mir6907, Gm15122, Nfic, BC025920,
ENSMUSG00000054027, Nr2c1, Rassf9, Yeats4, Gm48772, Nup107, Ppm1h, Mir8104, Gm47840, Naca, Baz2a, Rnf41, Gm26347, Pa2g4, Tcn2, ENSMUSG00000086839, Purb, ENSMUSG00000073145, Sertad2, Ehbp1, Chac2, Stc2, Efcab9, Ccng1, Itk,
Or1ad6, Sec24a, Shroom1, Gm74490, Slc22a5, Tnip1, Zfp672, ENSMUSG00000087347, Or2w25, Alkbh5, Kcnj12, Snord49b, Snord49a, 2410006H16Rik, Trim16, 2310065F04Rik, Mir3062, Nlgn2, Srr, Smg6, Rpa1, Smyd4, Myo1c, Nf1, Tefm,
Cct6b, Zfp830, AA465934, Ggnbp2, B230206L02Rik, Tob1, Hoxb13, Psmb3, Gm14193, Gm14188, Wnk4, Nbr1, ENSMUSG00000086283, Hexim2, Tlk2, Taco1, ENSMUSG00000085255, Ern1, Gm11715, Amz2, Cdc42ep4, Gprc5c, Llgl2, H3f3b, Ubald2,
Gm11734, Mir6934, Rptor, Gm11761, Baiap2, Gm11767, Zfp750, Asxl2, 1110002L01Rik, Dtnbos, Ldah, ENSMUSG00000112694, Gm48605, Rock2, Allc, F730043M19Rik, Pnpla8, Gm47096, ENSMUSG00000112651, ENSMUSG00000112412, Fbxo33, Tmx1, Cdc50b, Hif1a, Sipa1l1,
ENSMUSG00000113776, Aldh6a1, Lin52, Ylpm1, Nek9, Gm47166, Evl, Gm48632, Mir203, ENSMUSG00000103033, Tbce, Psma2, Mrpl32, Gm48503, Stard3nl, Gm42683, Vmn1r202, Mboat1, Gm11366, Exoc2, ENSMUSG00000056257, Gm54771, Bphl, Gm48703, Elovl2,
Gm47118, Ndufs6, Mrpl36, Erap1, Adgrv1, Polr3g, Mblac2, Gm48102, ENSMUSG00000114055, F2rl1, 5930438M14Rik, Gm47849, Gm31452, ENSMUSG00000114320, Gpbp1, Gm15287, Gm37427, ENSMUSG00000088991, ENSMUSG00000105411, Tcstv2b, Tcstv3, Gm3115, Pxk, Pdhb, Fam3d,
ENSMUSG00000089785, Psmd6, Oxsm, Ngly1, Nr1d2, Dusp13b, Gm32307, Arf4, ENSMUSG00000090861, Pde12, ENSMUSG00000096052, Mir7672, ENSMUSG00000115813, Zfp488, Sh2d4b, Txndc16, Gpr137c, Mapk1ip1l, ENSMUSG00000114977, Ktn1, Zfp219, Homez, Rnf31, Psme2, Rabggta,
Ripk3, Ska3, Mrpl57, Cdadc1, Chrna2, Gm38409, Slc39a14, Zc3h13, Tpt1, Gm4285, Naa16, Elf1, Tbc1d4, Lmo7, Mbnl2, ENSMUSG00000085133, Gm17873, C7, ENSMUSG00000115116, Dab2, Basp1, Mtdh, Gm49282, Gm15941, Azin1,
Ebag9, Derl1, Sack1a, Myc, Gm17140, Gm49422, ENSMUSG00000099958, Slc39a4, Gpt, Rbfox2, Gm26329, Kctd17, Elfn2, Card10, ENSMUSG00000116287, Gm49512, Snu13, ENSMUSG00000075511, Prr5, 5031439G07Rik, Lncppara, Kif21a, Gm22045, ENSMUSG00000090500, Eif4b,
Hapstr1, Snn, Mir484, Cebpd, Crkl, Rfc4, ENSMUSG00000116733, C730014E05Rik, Gm26569, Rnf168, Lmln, Ildr1, Pla1a, B4galt4, Zbtb20, Rmp64, Gm15840, Stx19, Lipi, Gm32624, Ifnar1, Gm23210, Rcan1, Mir802, Gm6599,
Mx2, Tmprss2, Zbtb21, Lnpep, Zfp946, Pdpk1, Tedc2, Prr35, Pgap6, Dusp1, Gm49861, Gm50102, Zfp563, Gm49821, ENSMUSG00000118642, 9130008F23Rik, Adgrf4, Gm17080, F630040K05Rik, Ccnd3, Fut4-ps1, Vapa, Ralbp1, Tgif1, Myl12a,
Gm49909, Dhx57, Morn2, Ppm1b, 1110020A21Rik, 2010106C02Rik, ENSMUSG00000117486, Gm50033, Rbbp8, Riok3, Ttc39c, Gm50063, Mir1948, 4933424G05Rik, Pik3c3, Gm41693, Pcdhgc3, Gm10267, Gm50125, Bvht, Gm2141, ENSMUSG00000024869, Nudt8, 4833408A19Rik, ENSMUSG00000051133,
Ap5b1, Ehd1, Gm14963, Hnrnpul2, Ttc9c, Gm22880, Klf9, Plpp6, Spata6l, Sgms1, Sorbs1, Lcor, ENSMUSG00000025194, Scd3, 1700039E22Rik, Oga, Wbp1l, Itih2, Il15ra, Arl5b, Nsun6, Mllt10, Surf6, Fcnb, Tsc1,
Sptan1, Fnbp1, Cdk9, Rab14, ENSMUSG00000081421, Mir195b, ENSMUSG00000086881, Gorasp2, Gm26558, Sp3os, ENSMUSG00000099206, Slc43a1, Ssrp1, P2rx3, Ddb2, Zfp408, Large2, Gm10801, Prrg4, Ivd, Gm28042, ENSMUSG00000087458, Jmjd7, Gabpb1, Ciao1,
Tmem127, Prom2, Acoxl, Tmem87b, Ckap2l, Gm14023, Tmc2, 4930545L23Rik, Kif16bos, Snrpb2, Rrbp1, ENSMUSG00000082341, Angpt4, Slc52a3, Tcf15, Rem1, Nol4l, Chmp4b, Trpc4ap, Samhd1, Ghrh, Mir7685, Pkig, Ada, Ncoa3,
Gm11464, Cdh4, Ppdpf, Tpd52, Pag1, Pld1, Gm43079, Fgf2, Jade1, Rab33b, Gm38160, Gm30074, ENSMUSG00000105067, Golim4, Fga, Naxe, Lmna, S100a10, Gm16740, Gabpb2, Pdzk1, ENSMUSG00000104768, ENSMUSG00000106453, ENSMUSG00000084653, Gm43584,
ENSMUSG00000105355, 2010016I18Rik, Ahcyl1, Gstm6, Gm43746, Fndc7, Slc35a3, Gm42776, Usp53, Sec24d, Larp7, Zgrf1, Tifa, ENSMUSG00000105550, Acadm, Lyn, Chchd7, Ccne2, ENSMUSG00000080359, Wwp1, Ttpa, Pnisr, ENSMUSG00000084274, Slc25a51, Abca1,
E130308A19Rik, Atp6v1g1, Tlr4, ENSMUSG00000110373, Frem1, Plpp3, Gm12731, Mknk1, Tspan1, Kdm4a, Gm12884, Sf3a3, AU040320, Tmem35b, ENSMUSG00000082468, Phactr4, Gale, ENSMUSG00000085833, Ddost, Crocc, Gm13053, Gm52990, ENSMUSG00000064798, ENSMUSG00000106221, Gpr157,
Gm13096, Pank4, Cdk14, Zfp804b, Gm43478, Gm29254, 5031425E22Rik, ENSMUSG00000105987, Gm7361, Dnajb6, ENSMUSG00000053121, ENSMUSG00000106229, Ost4, Preb, Cad, Gm43695, D5Ertd579e, Gm43020, Gm43184, Smim14, Gm43281, Rassf6, Mthfd2l, Uso1, Gm42602,
Gm42601, ENSMUSG00000067161, Gm43118, Dao, Acacb, Pxn, Wsb2, Gm7538, ENSMUSG00000085708, Tbx3, Oas1c, Oas1b, Gm38102, Ogfod2, ENSMUSG00000085433, Cdk2ap1, Rflna, Gm42838, Psph, Hip1, ENSMUSG00000084934, ENSMUSG00000085540, Gm43378, Spdye4b, Zkscan5,
4930500F04Rik, Hepacam2, Calu, Mtpn, Ubn2, Luc7l2, Agk, Tmem139, Lrrc61, Gm19172, Aoc1l3, Tra2a, Evx1, Evx1os, Tax1bp1, Gm43966, Itprid1, Fam13a, Rnf103, Aup1, Htra2, Dysf, Gm43954, Gmcl1, Gm44036,
Cnbp, ENSMUSG00000107798, Tpra1, 4930590J08Rik, Adamts9, Gm7812, Frmd4b, Rpl36-ps12, Thumpd3, Gm43868, Jagn1, Tatdn2, Or6d15, Wnk1, Ccdc77, C1ra, Mir200c, Mir141, Gm15884, Gm29008, Mlf2, Gapdh, Tspan11, Clec9a, Gm44366,
Gm6728, Gm44131, Tmem238, Zfp444, Zfp110, Rps5, ENSMUSG00000098782, Gm45409, Gm45510, Smg9, Ethe1, Zfp575, Zfp607b, Spint2, Zfp74, ENSMUSG00000063623, Capns1, Gm26810, ENSMUSG00000101153, Mybpc2, Spaca4, Mfge8, Gm45203, Rccd1, ENSMUSG00000109401,
A530021J07Rik, Tlnrd1, 2310010J17Rik, C230038L03Rik, Ndufc2, Capn5, Dgat2, Xrra1, Lipt2, ENSMUSG00000109906, 1600010M07Rik, Mical2, Gm45615, ENSMUSG00000108359, Atxn2l, Aldoa, Gm44674, Slc25a22, Cracr2b, Gm28821, Dhcr7, Efnb2, ENSMUSG00000040467, Defb6, Ddhd2,
Gm17484, Lsm1, Bag4, Mir6395, Gm45469, Mtus1, 2500002B13Rik, Mfap3l, ENSMUSG00000109930, Zfp963, Myo9b, Haus8, Klf2, Gm30329, Mylk3, Gm45640, Gm45843, Cdh16, ENSMUSG00000102271, Nfat5, Nob1, Cmtr2, Zfp1, Cox4i1, Emc8,
Gm27021, Dpep1, Nup133, Gm45890, Fsaf1, Gnpat, Mmp7, Fam76b, Sesn3, Carm1, Zfp599, Gm39307, 4930517E14Rik, Nfrkb, Gm47775, Pate4, Or8b4, Mfrp, Dlat, Fdx1, Slc35f2, Mir5710, Pkm, ENSMUSG00000088090, Aagab,
Iqch, Rab11a, Tpm1, Gm47233, Tcf12, Atosa, Cd109, Ctsh, Cep63, Anapc13, Gm28305, Gm20643, Aste1, Nek11, Abhd14b, Hyal1, Ip6k1, 4930535L15Rik, Gm37284, Mlh1, Epm2aip1, Dclk3, Clasp2, Osbpl10, Csrnp1,
Gm38642, Gm47129, Pqbp1, Timm17b, Xlr4c, Flna, Emd, Fthl17a, ENSMUSG00000088298, Nxf3, Tsc22d3, Map7d2, Gm15261, Tcea1, Pcmtd1, ENSMUSG00000097797, Arfgef1, Gm38380, Ncoa2, Defb18, Tmem14a, Smap1, Fam135a, Gm37580, Ptp4a1,
Gm28644, ENSMUSG00000098529, Gm28631, Hs6st1, Sema4c, ENSMUSG00000087589, Tsga10, Gm26805, Pdcl3, Gm15832, Rfx8, Il1r1, Il18r1, Tpp2, Ercc5, ENSMUSG00000099454, Cavin2, Myo1b, Coq10b, ENSMUSG00000103030, Hspd1, Hspe1, Plcl1, 1700066M21Rik, 4930558J18Rik,
Clk1, Cflar, ENSMUSG00000085965, Gm37198, Fastkd2, Mettl21a, Gm28982, Idh1, Xrcc5, Rpl37a, Pnkd, Cyp27a1, Des, Mrpl44, Irs1, Trip12, Fbxo36, Slc16a14, Cab39, Atg16l1, Ugt1a1, Cops8, Per2, Gm37600, Or9s13,
Sned1, Pask, Ppp1r7, Panct2, Macir, Serpinb8, Gli2, Gm27184, Tmem185b, Dars1, Rbbp5, 6030442K20Rik, Optc, Gm15851, Gm1627, Gm4204, Elf3, ENSMUSG00000104366, Tpr, Odr4, Edem3, 2810414N06Rik, Gm9530, Mr1, Qsox1
